GO term: dUTP catabolic process
Species: Dictyostelium discoideum
Database: Gene Ontology annotations
Description: The chemical reactions and pathways resulting in the breakdown of dUTP, deoxyuridine (5'-)triphosphate.
Identifier: GO:0046081
Synonyms: dUTP breakdown; dUTP catabolism; dUTP degradation
Parent terms: is a deoxyribonucleoside triphosphate catabolic process; is a pyrimidine deoxyribonucleoside triphosphate catabolic process; is a pyrimidine deoxyribonucleotide catabolic process; is a dUTP metabolic process
Aspect: biological process
Evidence codes: IBA biological aspect of ancestor; IEA electronic annotation

Genes annotated directly (1):
- dut (dUTP diphosphatase): involved in, IEA; IBA
